# congenital myopathy 4B

Organism: Rattus norvegicus
Source: Rat Genome Database disease ontology annotations
Evidence codes: ISO sequence orthology

A congenital myopathy that is characterized by the onset of muscle weakness in infancy or early childhood and that has material basis in homozygous or compound heterozygous mutation in the alpha-tropomyosin-3 gene (TPM3) on chromosome 1q21.

Genes annotated directly (2):
- Selenon (selenoprotein N): ISO from ClinVar PMID:12192640
- Tpm3 (tropomyosin 3): ISO from CTD; ISO from OMIM; ISO from ClinVar PMID:10619715

Identifier: DOID:0110926
Synonyms: autosomal recessive congenital myopathy 4B; cap myopathy, TPM3-related; CMYO4B; CMYP4B; NEM1; nemaline myopathy 1
Parent terms: is a autosomal recessive disease; is a congenital myopathy; is a nemaline myopathy
